Organism: Homo sapiens
Source: Human Reference Atlas ASCT+B tables
Organ: large intestine
References: PMID:32160523 PMCID:PMC7155934; https://doi.org/10.1016/j.immuni.2020.02.001; PMID:24997029; https://doi.org/10.1007/978-1-4939-0897-4_3

Gene markers (6):
CD3, CD5, CD2, CD3-TCR, CD4, CD7

Protein markers (6):
- CD2 (CD2 molecule)
- CD3
- CD4 (CD4 molecule)
- CD5 (CD5 molecule)
- CD7 (CD7 molecule)
- TCR alpha/beta

Cell type: CD4+ T cell, large intestine
Located in: gut associated lymphoid tissue (GALT)/Isolated lymphoid follicles (ILF); gut associated lymphoid tissue (GALT)/lamina propria
